Compound: PD182076
Species: Homo sapiens
Database: Probes & Drugs

Targets (16):
- GABRD (gamma-aminobutyric acid type A receptor subunit delta): biochemical pActivity 5.42
- GABRB3 (gamma-aminobutyric acid type A receptor subunit beta3): biochemical pActivity 5.42
- GABRQ (gamma-aminobutyric acid type A receptor subunit theta): biochemical pActivity 5.42
- GABRA1 (gamma-aminobutyric acid type A receptor subunit alpha1): biochemical pActivity 5.42
- GABRG3 (gamma-aminobutyric acid type A receptor subunit gamma3): biochemical pActivity 5.42
- GABRA6 (gamma-aminobutyric acid type A receptor subunit alpha6): biochemical pActivity 5.42
- GABRG1 (gamma-aminobutyric acid type A receptor subunit gamma1): biochemical pActivity 5.42
- GABRA5 (gamma-aminobutyric acid type A receptor subunit alpha5): biochemical pActivity 5.42
- GABRA4 (gamma-aminobutyric acid type A receptor subunit alpha4): biochemical pActivity 5.42
- GABRE (gamma-aminobutyric acid type A receptor subunit epsilon): biochemical pActivity 5.42
- GABRA3 (gamma-aminobutyric acid type A receptor subunit alpha3): biochemical pActivity 5.42
- GABRP (gamma-aminobutyric acid type A receptor subunit pi): biochemical pActivity 5.42
- GABRG2 (gamma-aminobutyric acid type A receptor subunit gamma2): biochemical pActivity 5.42
- GABRB1 (gamma-aminobutyric acid type A receptor subunit beta1): biochemical pActivity 5.42
- GABRB2 (gamma-aminobutyric acid type A receptor subunit beta2): biochemical pActivity 5.42
- GABRA2 (gamma-aminobutyric acid type A receptor subunit alpha2): biochemical pActivity 5.42
